GOBP_POSITIVE_REGULATION_OF_INFLAMMASOME_MEDIATED_SIGNALING_PATHWAY
Homo sapiens, MSigDB 2026.2.Hs, GO biological process

positive regulation of inflammasome-mediated signaling pathway

Exact source: GO:0141087

Members (33):
ADCY7, LATS2, OR6A2, MARK4, PLCG2, BTK, PPP2CA, MAVS, MAPK8, GBP2, ZDHHC5, USP50, DDX3X, CASP1, ZDHHC1, KCNK6, GBP5, P2RX7, PTPN22, PRKD1, LATS1, TLR4, CD36, MYD88, DHX33,
TLR9, CASR, NEK7, GNAS, BRCC3, MARCHF5, TLR6, STMP1
